Neonatal sepsis
Homo sapiens, Human Phenotype Ontology gene annotations

Systemic inflammatory response to infection in newborn babies.

Identifier: HP:0040187
Parent terms: is a Sepsis

Genes with this phenotype in their diseases (7):
- AK2 (adenylate kinase 2): reticular dysgenesis (OMIM:267500, 2/2)
- ALDH3A2 (aldehyde dehydrogenase 3 family member A2): Sjögren-Larsson syndrome (ORPHA:816, very rare)
- COG4 (component of oligomeric golgi complex 4): COG4-CDG (ORPHA:263501, occasional)
- G6PC3 (glucose-6-phosphatase catalytic subunit 3): autosomal recessive severe congenital neutropenia due to G6PC3 deficiency (OMIM:612541, 5/12)
- IL7R (interleukin 7 receptor): T-B+NK+ severe combined immunodeficiency due to IL-7Ralpha deficiency (ORPHA:169154, occasional)
- SERAC1 (serine active site containing 1): 3-methylglutaconic aciduria with deafness, encephalopathy, and Leigh-like syndrome (OMIM:614739)
- SPINK5 (serine peptidase inhibitor Kazal type 5): Netherton syndrome (ORPHA:634, very rare)
